Organism: Danio rerio
Source: Alliance of Genome Resources disease annotations
Evidence codes: IEA electronic annotation

Associated genes (4):
- acsl4b (acyl-CoA synthetase long chain family member 4b): implicated via orthology, IEA based on ACSL4 (Hsa)
- acsl4a (acyl-CoA synthetase long chain family member 4a): implicated via orthology, IEA based on ACSL4 (Hsa), Acsl (Dme)
- acsl3a (acyl-CoA synthetase long chain family member 3a): implicated via orthology, IEA based on Acsl (Dme)
- acsl3b (acyl-CoA synthetase long chain family member 3b): implicated via orthology, IEA based on Acsl (Dme)

Disease: non-syndromic X-linked intellectual disability 63
A non-syndromic X-linked intellectual disability characterized by moderate to severe nonprogressive intellectual disability in males and moderate intellectual disability to normal intelligence in females that has material basis in heterozygous mutation in the ACSL4 gene on chromosome Xq23.
Identifier: DOID:0112050
Synonyms: ACSL4-RELATED CONDITION; ACSL4-related intellectual disability; INTELLECTUAL DISABILITY, X-LINKED 63; MRX63; MRX68; XLID63
Parent terms: is a non-syndromic X-linked intellectual disability; is a X-linked dominant disease
